# mitotic spindle astral microtubule end (GO:1905721)

Organism: Homo sapiens
Source: miEAA, GO Annotations indirect mature

microRNAs (46):
- hsa-miR-20b-5p
- hsa-miR-4428
- hsa-miR-93-5p
- hsa-miR-519c-3p
- hsa-miR-4295
- hsa-miR-3133
- hsa-miR-4468
- hsa-miR-454-3p
- hsa-miR-92a-3p
- hsa-miR-106b-5p
- hsa-miR-939-5p
- hsa-miR-526b-3p
- hsa-miR-519b-3p
- hsa-miR-335-5p
- hsa-miR-3919
- hsa-miR-10b-5p
- hsa-miR-548c-3p
- hsa-miR-301b-3p
- hsa-miR-519d-3p
- hsa-miR-6081
- hsa-miR-1343-5p
- hsa-miR-877-5p
- hsa-miR-4712-5p
- hsa-miR-5197-3p
- hsa-miR-3666
- hsa-miR-519a-3p
- hsa-miR-6809-5p
- hsa-miR-93-3p
- hsa-miR-20a-5p
- hsa-miR-301a-3p
- hsa-miR-3609
- hsa-miR-17-5p
- hsa-miR-4773
- hsa-miR-130b-3p
- hsa-miR-124-3p
- hsa-miR-4796-3p
- hsa-miR-1253
- hsa-miR-770-5p
- hsa-miR-98-5p
- hsa-miR-106a-5p
- hsa-miR-196b-5p
- hsa-miR-122-5p
- hsa-miR-130a-3p
- hsa-miR-548ah-5p
- hsa-miR-4708-3p
- hsa-miR-19b-3p
